Organism: Homo sapiens
Source: Harmonizome dataset Sanger Dependency Map Cancer Cell Line Proteomics
Set type: cell line
Association: gene-cell line associations by differential expression of genes across cell lines
Measurement: protein expression by mass spectrometry

Higher abundance (99):
SURF4, CHMP6, MRPL52, EMD, SUN5, MANSC1, MAP1S, ANKLE2, MSRA, ATP11C, JCAD, CUL5, CENPB, MRI1, VPS52, TWSG1, SRBD1, DRC11, GMPPA, SCAP, TES, PSMD10, SNX29, ASB7, DAG1,
PPP3R1, KIF20B, CNTN5, INSR, RAB3GAP1, TOP3A, ERC1, NCOA7, CBL, WWC1, COMMD4, FGF11, APOC3, PPP4R2, FNBP1L, LOC105369341, KRT1, UHRF2, RACGAP1, ACAT1, DHX33, GSE1, RAB11FIP1, YAP1, LOC442389,
KRT10, NDC1, SHCBP1, TMEM123, TTC22, KMT2A, CAPNS2, IL6ST, ALB, SLC25A6, PSME4, POLDIP2, PTPN2, PPP1R10, DDX52, INPP4A, BIRC6, C2CD2L, NCBP2, MAP2K6, ZKSCAN1, ZDHHC20, FXR2, BUD13, LOC105373961,
NISCH, GTPBP8, EPB41, USP36, HYOU1, PTTG1IP, SLC39A6, MRTO4, SCUBE1, TIMM10B, NLRX1, AASS, APOB, THY1, ALPG, GULP1, DGCR8, COL12A1, MICB, KRT9, PPWD1, LOC100421265, CEP295NL, DDX10

Lower abundance (98):
SFT2D2, SH3PXD2B, PTPRG, MLH1, PTBP2, DCAF7, YWHAQ, EWSR1, SET, LARP1, COPS6, UBE3C, PREP, KRT4, COPS2, ACAD8, PPIH, UBE2D3, DDX46, SH3BGRL, TRIM28, NAE1, ANXA7, SLC4A1AP, RPLP2,
RUVBL1, TOMM70, LOC105371474, SLC25A12, RBX1, TECPR2, MTND2P3, KCNH1, KIFBP, XPOT, MRPL20, RAD50, ILKAP, ACP1, NUP210, PSMB3, SENP1, IDI1, MMP3, MAPK15, SKP1, PSMD7, MRPL30, C5orf24, PPP1R9A,
AKT1S1, PPM1G, PSMB7, MAP2K1, PTCD1, CD2AP, TRIM33, BRINP2, LYPLA1, GPKOW, MTPAP, HSPA4, ARMC8, PNPO, RBM12, SMC1B, DDB1, FLJ31662, CARHSP1, LOC100422168, NPM3, SSB, LSM12, DSG2, SKIC8,
DDX3Y, NDUFAB1, PSMA4, SART3, NME2, THUMPD1, UMPS, ZNF207, PSME1, NDUFAF2, SNX1, PPP1CB, RTCB, CCAR1, TRBV7-1, TKT, SNRPC, PSMA3, HDGF, FOXP1, GABPA, LIN7A, RPIA

Gene list: SF268
Link: https://cellmodelpassports.sanger.ac.uk/passports/SIDM00085
